Organism: Caenorhabditis elegans
Source: WormEnrichr library GO Molecular Function 2018
Set type: genes annotated to a Gene Ontology molecular function

Genes (24):
- cca-1 (Voltage-dependent T-type calcium channel subunit alpha)
- clhm-1 (Calcium homeostasis modulator protein)
- egl-19 (Voltage-dependent L-type calcium channel subunit alpha)
- egl-2 (Potassium voltage-gated channel protein eag)
- egl-36 (Potassium voltage-gated channel protein egl-36)
- exp-2 (BTB domain-containing protein)
- kqt-1 (Potassium voltage-gated channel subfamily KQT member 5)
- kqt-2 (Ion transport domain-containing protein)
- kqt-3 (Potassium voltage-gated channel subfamily KQT member 1)
- kvs-1 (BTB domain-containing protein)
- kvs-2 (BTB domain-containing protein)
- kvs-3 (BTB domain-containing protein)
- kvs-4 (BTB domain-containing protein;putative voltage-gated potassium channel subunit kvs-4)
- kvs-5 (BTB domain-containing protein)
- shk-1 (Potassium voltage-gated channel protein shk-1)
- shl-1 (BTB domain-containing protein)
- shw-1 (BTB domain-containing protein)
- shw-3 (BTB domain-containing protein)
- slo-1 (BK channel;Calcium-activated potassium channel slo-1)
- stg-1 (STarGazin (mammalian calcium channel) homolog)
- stg-2 (STarGazin (mammalian calcium channel) homolog)
- unc-103 (Cyclic nucleotide-binding domain-containing protein;Potassium voltage-gated channel unc-103)
- unc-2 (Voltage-dependent calcium channel type A subunit alpha-1)
- unc-36 (Voltage-dependent calcium channel unc-36)

Gene set: voltage-gated cation channel activity (GO:0022843)
